Organism: Mus musculus
Source: MSigDB 2026.2.Mm, Mammalian Phenotype Ontology

Members (148):
Adamts4 Aifm1 Akap5 Akt3 Alg13 Amph Ap3m2 Arhgap32 Arx Asah1 Atp1a3 Atp6v1b2 Avpr1b Baiap3 Bhlhe40 Bsn Cacna1a Cacna1g Cacna2d2 Cdk5r1 Chrna4 Chrna5 Chrna7 Chrnb4 Cit
Ckb Clcn3 Cln3 Cnr1 Cntn2 Coq8a Drd2 Echs1 Ecpas Efhc1 Elfn1 Elfn2 Eml1 Faim2 Fgf14 Fgf22 Fgf7 Fzd9 Gabra1 Gabrb3 Gabrg2 Gal Gdi1 Gfap Glra1
Glra3 Gria3 Gria4 Grik2 Grik5 Grin1 Grm5 Grm7 Gsg1l Hcn2 Hcrtr1 Htr1a Htr2c Htr4 Htr7 Igsf9 Impa1 Iqsec2 Jun Kcna1 Kcna2 Kcnc1 Kcnc2 Kcnh3 Kcnip1
Kcnj6 Kcnk2 Kcnq2 Kcnt1 Kdm1a Kif4 Klk8 L2hgdh Lamp5 Letm1 Lgi1 Lhx6 Lrrc4b Mapk10 Mapt Mbnl2 Mc2r Mecp2 mt-Nd6 Mt3 Neurod2 Nhlrc1 Nos2 Npy Npy2r
Nr4a3 Nrp2 Oprd1 P2rx6 Panx1 Pcmt1 Pde8a Pdyn Phf6 Plaur Plcb1 Plcl1 Plppr5 Ppp1r9b Prickle1 Prickle2 Prrt2 Ptgs2 Ptpro Rbfox3 Rogdi Ryr2 Scn1a Scn2b Scn8a
Serpine2 Sez6 Shank3 Sipa1l1 Slc10a4 Slc12a5 Slc12a6 Slc18a3 Slc1a2 Slc1a3 Slc4a10 Slc4a3 Slc6a11 Slc7a8 Slc9a6 Slitrk3 Stam Syngap1 Szt2 Trim3 Trpc5 Tubg1 Zbtb20

Gene set: MP_ABNORMAL_SEIZURE_RESPONSE_TO_PHARMACOLOGICAL_AGENT
anomaly in the seizure activity response that is brought about by treatment with pharmacological agents
Exact source: MP:0000950
